Organism: Macaca mulatta
Source: Gene Ontology annotations
Aspect: biological process
Evidence codes: IEA electronic annotation

Genes annotated directly (2):
- FOXO4 (forkhead box O4): involved in, IEA
- DAB2IP (DAB2 interacting protein): involved in, IEA

GO term: negative regulation of G0 to G1 transition
A cell cycle process that stops, prevents, or reduces the rate or extent of the transition from the G0 quiescent state to the G1 phase.
Identifier: GO:0070317
Synonyms: maintenance of cell cycle quiescence; maintenance of cell quiescence; maintenance of G0 arrest; maintenance of G0 phase
Parent terms: is a negative regulation of cell cycle process; is a regulation of G0 to G1 transition
Regulates: negatively regulates G0 to G1 transition
